dermatan 4-sulfotransferase activity
Homo sapiens, Gene Ontology annotations

Catalysis of the reaction: n 3'-phosphoadenylyl sulfate + dermatan = n adenosine 3',5'-bisphosphate + dermatan 4'-sulfate + n H+.

Identifier: GO:0001537
Parent terms: is a dermatan sulfotransferase activity
Aspect: molecular function
Evidence codes: IDA direct assay; IEA electronic annotation; TAS traceable author statement

Genes annotated directly (5):
- CHST11 (carbohydrate sulfotransferase 11): enables, IDA PMID:11056388
- CHST13 (carbohydrate sulfotransferase 13): enables, IDA PMID:12080076
- CHST14 (carbohydrate sulfotransferase 14): enables, IDA PMID:11470797; TAS; IEA
- CHST8 (carbohydrate sulfotransferase 8): enables, TAS; IEA
- CHST9 (carbohydrate sulfotransferase 9): enables, IDA PMID:11139592; IDA PMID:11445554; IEA
